Organism: Homo sapiens
Source: DSigDB
Evidence: text mining of abstracts

Genes named with it (68):
- PARP2 (poly(ADP-ribose) polymerase 2): PMID 20162340, 22357873, 22357873, 22357873, 22348037, 22245431
- GPX1 (glutathione peroxidase 1): PMID 22038846, 24726557, 24036471, 24035707, 23622722, 23411210
- RNASEH2A (ribonuclease H2 subunit A): PMID 20078855, 21633184, 21633184, 20689985, 23533505, 19838780
- STAT3 (signal transducer and activator of transcription 3): PMID 24966947, 22348037, 22348037, 22313388, 21372039
- MMP2 (matrix metallopeptidase 2): PMID 21388137, 21734530, 24413695, 24444547, 22387266, 22154988
- HEBP1 (heme binding protein 1): PMID 24792731, 24792731, 23657153, 23294286, 23843865, 23843865
- LCN1 (lipocalin 1): PMID 24552201, 21355191, 25035642, 23826868, 24171043, 21978132
- DECR1 (2,4-dienoyl-CoA reductase 1): PMID 21279669, 21563839, 22128221, 20015662, 24309158, 21798540
- HSD11B1 (hydroxysteroid 11-beta dehydrogenase 1): PMID 22198621, 23135897, 19762215, 19783251, 21798540
- ALOX5 (arachidonate 5-lipoxygenase): PMID 20441561, 24741275, 21347735, 21347735, 23380204, 23767410
- MTOR (mechanistic target of rapamycin kinase): PMID 22135877, 24996309, 24805126, 23905648, 23136968, 21116230
- BCL2 (BCL2 apoptosis regulator): PMID 20162340, 24325191, 21861726, 24099118, 20423994, 20423994
- SOD1 (superoxide dismutase 1): PMID 21536494, 24022762, 23058484, 20621151, 24444547, 22154988
- AATF (apoptosis antagonizing transcription factor): PMID 23768097, 21978132, 24956891, 24956891, 24884823, 24319356
- ISYNA1 (inositol-3-phosphate synthase 1): PMID 20689985, 22033862, 22966242, 22966242, 22560043, 21859349
- ABCA1 (ATP binding cassette subfamily A member 1): PMID 21461585, 21461585, 20689985, 20424128, 22387266, 22387266
- POLD4 (DNA polymerase delta 4, accessory subunit): PMID 20596611, 21461585, 21405100, 24524904, 19838780, 20558266
- OPTN (optineurin): PMID 21509843, 23458197, 20176036, 21241417, 24552382, 23439564
- CYCS (cytochrome c, somatic): PMID 21782011, 23541553, 20596665, 24176346, 20837173, 20206613
- GINS1 (GINS complex subunit 1): PMID 24508804, 23435631, 22361881, 22313388, 22245431, 21361295
- LDHA (lactate dehydrogenase A): PMID 20553182, 22813808, 24022762, 22128257, 25074702, 20534640
- PRSS3 (serine protease 3): PMID 23164682, 23769374, 23586061, 22011193, 22407769
- MAPK3 (mitogen-activated protein kinase 3): PMID 21973165, 22849560, 19838780, 20558266, 22387266, 23943154
- IL6 (interleukin 6): PMID 22414479, 21718674, 21682256, 22038459, 23871988, 23513723
- CASP3 (caspase 3): PMID 20623625, 20954801, 20197077, 22128257, 22964500, 22348037
- XDH (xanthine dehydrogenase): PMID 24712453, 20030406, 20534640, 20205393, 23423147, 23634787
- BORA (BORA aurora kinase A activator): PMID 24918863, 21551947, 23514406, 22226360, 21899366
- CDT1 (chromatin licensing and DNA replication factor 1): PMID 22969825, 22969825, 20513373, 20513373, 20513373, 22069634
- G6PC1 (glucose-6-phosphatase catalytic subunit 1): PMID 21551947, 21551947, 22361881, 21812644, 21812644, 20863784
- VCAM1 (vascular cell adhesion molecule 1): PMID 22572890, 22218934, 23843865, 23380242, 23380242, 21718778
- CBX8 (chromobox 8): PMID 23867167, 20088591, 20088591, 22452782, 21887735, 20574921
- ROS1 (ROS proto-oncogene 1, receptor tyrosine kinase): PMID 20036300, 20204522, 22964500, 21423638, 24176346, 23634787
- APP (amyloid beta precursor protein): PMID 23053933, 23977176, 23386614, 23386614, 22407769, 22407769
- CYP2C8 (cytochrome P450 family 2 subfamily C member 8): PMID 20883765, 21761987, 24446304, 24446304, 24446304, 24446304
- MAPK8 (mitogen-activated protein kinase 8): PMID 21405100, 20558266, 20558266, 21909619, 24723997, 21420233
- CSH1 (chorionic somatomammotropin hormone 1): PMID 24002138, 22508359, 22730927, 22105160, 23994611, 23106349
- ALB (albumin): PMID 21400190, 23625423, 23231348, 22820028, 23863773, 22154988
- DDR2 (discoidin domain receptor tyrosine kinase 2): PMID 23591923, 24931907, 24384924, 23590684, 22956389
- AURKB (aurora kinase B): PMID 20378318, 20558266, 23322673, 22490108, 20574921, 25024815
- REXO1L1P (REXO1 like 1, pseudogene): PMID 25018890, 21486693, 22497899, 20609067, 20534640, 24019562
- KAT5 (lysine acetyltransferase 5): PMID 20537330, 20537330, 19762215, 19783251, 21798540
- INS (insulin): PMID 19962377, 21144096, 25038647, 20455202, 22342466, 21551947
- MMP1 (matrix metallopeptidase 1): PMID 23199735, 23199735, 24171043, 24171043, 23924730, 23924730
- MPO (myeloperoxidase): PMID 23333407, 25026596, 20570142, 22488104, 22082098, 23098092
- BBS9 (Bardet-Biedl syndrome 9): PMID 22414934, 23074905, 20545183, 23993553, 25090675, 25005991
- ACSM3 (acyl-CoA synthetase medium chain family member 3): PMID 24953562, 24953562, 20455202, 23386614, 23386614
- MMP9 (matrix metallopeptidase 9): PMID 21763106, 22941057, 21388137, 24099118, 21734530, 20689985
- TP53 (tumor protein p53): PMID 21332403, 23533505, 21887735, 21164042, 20151649, 21776820
- ACHE (acetylcholinesterase (Yt blood group)): PMID 24044488, 23381106, 21235581, 21058637, 21669165, 23768097
- NSG1 (neuronal vesicle trafficking associated 1): PMID 23476648, 20564478, 22245431, 20686382, 21199169, 21868525
- F9 (coagulation factor IX): PMID 21467630, 20558266, 22473647, 22473647, 22407769
- ICAM1 (intercellular adhesion molecule 1): PMID 21682256, 22132804, 22572890, 22218934, 23843865, 23439564
- AMY2A (amylase alpha 2A): PMID 22409219, 23625429, 22952840, 20109131, 24689285, 21780550
- CSN2 (casein beta): PMID 24731362, 24157371, 23871374, 24001682, 24001682, 24982685
- CASP8 (caspase 8): PMID 21297918, 20206613, 22313388, 22593437, 21868525
- PPARG (peroxisome proliferator activated receptor gamma): PMID 23606890, 22316502, 22178239, 19783251, 24033329, 22771367
- EPHB2 (EPH receptor B2): PMID 24524904, 20346928, 21902673, 24994563, 21166414, 23380242
- TNF (tumor necrosis factor): PMID 21633184, 23513723, 23513723, 24388544, 20609067, 22755028
- PGP (phosphoglycolate phosphatase): PMID 24173143, 23110507, 23201840, 23808158, 24672637
- ACKR5 (atypical chemokine receptor 5): PMID 21509843, 24206061, 22218934, 21514353, 24552382, 24552382
- CBL (Cbl proto-oncogene): PMID 24219649, 21902673, 24884355, 24530873, 24446304
- TYR (tyrosinase): PMID 24939165, 22146709, 19345542, 21535752, 23826868, 21108118
- CASP9 (caspase 9): PMID 22086301, 20171161, 20406680, 24173143, 20596665, 22739044
- SLC7A1 (solute carrier family 7 member 1): PMID 23896702, 24036471, 24035707, 24461523, 23305284, 23622722
- IRF6 (interferon regulatory factor 6): PMID 22414479, 22860586, 23122080, 22572890, 24999480, 19838780
- PON2 (paraoxonase 2): PMID 20537330, 19762215, 19783251, 22945768, 21798540, 23684442
- VEGFA (vascular endothelial growth factor A): PMID 24106814, 24099118, 21138267, 24033329, 20346928, 22313388
- ATP1B1 (ATPase Na+/K+ transporting subunit beta 1): PMID 22969825, 20132313, 23458197, 23458197, 22366678, 22366678

Compound: Gallic acid
